Organism: Homo sapiens
Source: miEAA, miRPathDB GO Cellular component mature

microRNAs (1):
hsa-miR-4798-3p

microRNA set: anchored component of plasma membrane
